Organism: Homo sapiens
Source: Enrichr library DisGeNET
Set type: genes associated with a disease
Resource: https://www.disgenet.org

Genes (26):
- ALB (albumin)
- CEACAM3 (CEA cell adhesion molecule 3)
- CEACAM5 (CEA cell adhesion molecule 5)
- CEACAM7 (CEA cell adhesion molecule 7)
- CHMP4B (charged multivesicular body protein 4B)
- CSF2 (colony stimulating factor 2)
- GGPS1 (geranylgeranyl diphosphate synthase 1)
- HLA-B (major histocompatibility complex, class I, B)
- HSPA1A (heat shock protein family A (Hsp70) member 1A)
- HSPA1B (heat shock protein family A (Hsp70) member 1B)
- HSPB1 (heat shock protein family B (small) member 1)
- HSPB2 (heat shock protein family B (small) member 2)
- HSPB3 (heat shock protein family B (small) member 3)
- ICAM1 (intercellular adhesion molecule 1)
- IL6 (interleukin 6)
- LAMC2 (laminin subunit gamma 2)
- MRC1 (mannose receptor C-type 1)
- MYOM2 (myomesin 2)
- NPS (neuropeptide S)
- OCA2 (OCA2 melanosomal transmembrane protein)
- PSG2 (pregnancy specific beta-1-glycoprotein 2)
- RA27
- SOAT1 (sterol O-acyltransferase 1)
- STAT1 (signal transducer and activator of transcription 1)
- STAT3 (signal transducer and activator of transcription 3)
- VPS4A (vacuolar protein sorting 4 homolog A)

Gene set: Mumps
